Organism: Homo sapiens
Source: miEAA, GO Annotations indirect mature

microRNAs (159):
hsa-let-7a-3p, hsa-let-7b-3p, hsa-let-7f-1-3p, hsa-let-7f-2-3p, hsa-miR-106a-5p, hsa-miR-106b-5p, hsa-miR-1185-1-3p, hsa-miR-1185-2-3p, hsa-miR-1199-5p, hsa-miR-1203, hsa-miR-1224-5p, hsa-miR-1246, hsa-miR-1255a, hsa-miR-1255b-5p, hsa-miR-125a-3p, hsa-miR-125b-5p, hsa-miR-1267, hsa-miR-1277-5p, hsa-miR-129-1-3p, hsa-miR-129-5p, hsa-miR-1293, hsa-miR-1297, hsa-miR-135a-5p, hsa-miR-135b-5p, hsa-miR-142-3p,
hsa-miR-148a-3p, hsa-miR-155-5p, hsa-miR-15a-5p, hsa-miR-15b-5p, hsa-miR-16-5p, hsa-miR-182-5p, hsa-miR-183-5p, hsa-miR-186-5p, hsa-miR-18a-3p, hsa-miR-190a-3p, hsa-miR-1910-5p, hsa-miR-1913, hsa-miR-1914-5p, hsa-miR-192-5p, hsa-miR-195-5p, hsa-miR-199a-5p, hsa-miR-203a-3p, hsa-miR-21-5p, hsa-miR-210-3p, hsa-miR-215-5p, hsa-miR-218-5p, hsa-miR-222-3p, hsa-miR-224-5p, hsa-miR-26a-1-3p, hsa-miR-26a-5p,
hsa-miR-26b-5p, hsa-miR-27a-3p, hsa-miR-29a-3p, hsa-miR-29a-5p, hsa-miR-29b-3p, hsa-miR-3065-3p, hsa-miR-30c-5p, hsa-miR-3162-3p, hsa-miR-3187-3p, hsa-miR-323a-5p, hsa-miR-324-3p, hsa-miR-335-5p, hsa-miR-33a-3p, hsa-miR-346, hsa-miR-34a-5p, hsa-miR-3606-3p, hsa-miR-363-5p, hsa-miR-3663-5p, hsa-miR-367-5p, hsa-miR-3672, hsa-miR-3675-3p, hsa-miR-3685, hsa-miR-369-3p, hsa-miR-374a-5p, hsa-miR-374b-5p,
hsa-miR-377-3p, hsa-miR-378a-5p, hsa-miR-383-3p, hsa-miR-3926, hsa-miR-409-3p, hsa-miR-409-5p, hsa-miR-410-3p, hsa-miR-425-5p, hsa-miR-4423-5p, hsa-miR-4435, hsa-miR-4436b-3p, hsa-miR-4465, hsa-miR-4483, hsa-miR-452-3p, hsa-miR-4524a-3p, hsa-miR-4632-5p, hsa-miR-4643, hsa-miR-4684-5p, hsa-miR-4701-5p, hsa-miR-4707-3p, hsa-miR-4755-3p, hsa-miR-4789-5p, hsa-miR-4797-5p, hsa-miR-484, hsa-miR-495-3p,
hsa-miR-5007-5p, hsa-miR-501-5p, hsa-miR-5011-5p, hsa-miR-513a-3p, hsa-miR-513c-3p, hsa-miR-548c-3p, hsa-miR-548s, hsa-miR-5683, hsa-miR-5688, hsa-miR-5692b, hsa-miR-5692c, hsa-miR-5697, hsa-miR-588, hsa-miR-590-3p, hsa-miR-593-3p, hsa-miR-595, hsa-miR-6083, hsa-miR-6131, hsa-miR-6134, hsa-miR-615-3p, hsa-miR-616-5p, hsa-miR-6501-5p, hsa-miR-663a, hsa-miR-6735-5p, hsa-miR-6745,
hsa-miR-6748-5p, hsa-miR-6751-3p, hsa-miR-6756-5p, hsa-miR-6762-5p, hsa-miR-6766-5p, hsa-miR-6769a-5p, hsa-miR-6769b-5p, hsa-miR-6787-3p, hsa-miR-6790-3p, hsa-miR-6800-5p, hsa-miR-6807-5p, hsa-miR-6821-3p, hsa-miR-6843-3p, hsa-miR-6845-5p, hsa-miR-6848-3p, hsa-miR-6864-3p, hsa-miR-6879-5p, hsa-miR-7108-3p, hsa-miR-744-3p, hsa-miR-744-5p, hsa-miR-769-5p, hsa-miR-7843-5p, hsa-miR-7854-3p, hsa-miR-8055, hsa-miR-8064,
hsa-miR-8485, hsa-miR-877-3p, hsa-miR-9-5p, hsa-miR-92a-3p, hsa-miR-93-3p, hsa-miR-942-5p, hsa-miR-96-5p, hsa-miR-98-3p, hsa-miR-99b-3p

microRNA set: positive regulation of protein localization to centrosome (GO:1904781)
